Organism: Dictyostelium discoideum
Source: Gene Ontology annotations
Aspect: biological process
Evidence codes: IBA biological aspect of ancestor

Genes annotated directly (3):
- uox (urate oxidase): involved in, IBA
- allB2 (hypothetical protein): involved in, IBA
- allB1 (hypothetical protein): involved in, IBA

Further genes annotated to more specific terms (3):
- xdh (xanthine dehydrogenase)
- ada (adenosine deaminase)
- guaD (guanine deaminase)

GO term: purine nucleobase catabolic process
The chemical reactions and pathways resulting in the breakdown of purine nucleobases, one of the two classes of nitrogen-containing ring compounds found in DNA and RNA, which include adenine and guanine.
Identifier: GO:0006145
Synonyms: purine base breakdown; purine base catabolic process; purine base catabolism; purine base degradation
Parent terms: is a purine nucleobase metabolic process; is a nucleobase catabolic process; is a purine-containing compound catabolic process
Child terms with annotated genes: adenine catabolic process (1); guanine catabolic process (1); xanthine catabolic process (1)
